Organism: Mus musculus
Source: miEAA, GO Annotations indirect mature

microRNAs (1):
mmu-miR-202-3p

microRNA set: C-C motif chemokine 19 receptor activity (GO:0038117)
